GOBP_CELLULAR_RESPONSE_TO_MACROPHAGE_COLONY_STIMULATING_FACTOR_STIMULUS
Homo sapiens, MSigDB 2026.2.Hs, GO biological process

cellular response to macrophage colony-stimulating factor stimulus

Exact source: GO:0036006

Members (13):
MST1R PTPN2 CSF1 CSF1R TLR2 TREM2 IL34 DCSTAMP STAP1 PDE2A TLR4 PDE1B FER
